microRNA set: TNRC6B
Species: Homo sapiens
Database: miEAA, NPInter precursor

microRNAs (9):
hsa-mir-107, hsa-mir-148a, hsa-mir-148b, hsa-mir-196a-2, hsa-mir-222, hsa-mir-320a, hsa-mir-6838, hsa-mir-98, hsa-mir-99a
